Organism: Homo sapiens
Source: ChEA3 tissue library, urinary
Content: genes co-expressed with the factor in samples of this tissue

Co-expressed genes (300):
XKR8 ACLY ZNF815P NUP93 FRAT2 EXOC2 CLPSL2 FAM220A GRK6 HPS6 SNRNP40 RP11-613M10.8 NTMT2 LLNLR-271C9.1 MAD2L2 TIGD3 ASF1B SNCB ACAT2 RIMS4 SAE1 ALDH18A1 RNASEH2A PRPS1 SH2D2A
TMEM52 SNRPB ARMC6 ICMT TMEM250 LRR1 CCT7 GAPDHP21 PCNA KLHDC3 CDC25C PCGF6 FEN1 MAP6D1 LSM4 ADISSP CDC6 WDR46 EIF4A3 POM121L2 SENP3 PDCD2L XRCC6 CPSF4 PHF5A
OXCT2 TFDP1 ZSWIM3 RTCB RPUSD2 XPO6 TRIM37 PSMD3 CAMKV OPRL1 SNAP47 USP39 EFTUD2 PIH1D1 TMEM74 MTA2 SIGMAR1 PYCR1 CDC123 NCDN MBOAT4 SLC7A5P1 CTD-2302E22.5 RUVBL2 UBE2S
AURKA MPV17L2 RLN1 MCM2 NCAPH FARSA HDHD5 CLP1 CENPH ALKBH1 LRRC59 ERCC6L RAN DSCC1 PYCR3 MESP2 ASS1P12 SND1 CXorf65 MCM5 RFLNB IPO4 RP11-176H8.3 TUBG1 ORC1
PGAM4P1 PYHIN5P TRBV7-9 RP4-742C19.12 RPA2 KCTD2 C9orf40 PGBD4P1 RP11-397E7.1 RP11-603B13.1 DDB1 RANGAP1 PPM1J GS1-69O6.1 RCC1 RDM1 PRMT5 MPP2 RP11-554D14.2 TRGV7 OR5A1 DHX16 TRBV6-3 LL22NC03-48A11.14 WDHD1
KIF2C GNLY VPS33A IARS1 NPBWR2 IGHV3-29 GLA RPL5P31 HGH1 PROK2 CDCA7L BYSL TRGV10 RP11-558F24.2 CDC45 YIF1B RP11-700E23.3 RRM1 RPA1 MTCO3P8 TRIM39 LGALS12 CCT4 RPUSD1 PRIM1
TRAV22 RP11-44K6.5 IMPDH2 OR4A8 OAZ1 ADCK2 OR52P2P RP3-522P13.2 GLUD1P4 RP11-155N3.4 DPEP3 SSRP1 OGFOD1P1 RP11-573D15.1 RP11-640N20.5 BABAM1 KPNA2 TRBV6-2 TRAV20 SLC27A6 GEMIN4 OR5B12 ADGRE3 CCR3 EIF3I
VRK1 HNRNPA1P29 PSMB4 MCM4 CACNG1 NPM3 THAP11 CHST7 RP11-413E1.2 MTND4LP11 AC079199.2 RPS10 RP3-425C14.6 ZNF48 STARP1 YDJC NUP205 FNDC10 TRGV5P CDC25A PRMT1 AC024937.2 RP11-893G17.4 RFC2 C8orf88
OR5AR1 ADD2 CCNB1 LARS2 CUTC C1QBP CCNA2 NADK RP11-388E23.4 OIP5 FZD9 RP11-62J1.3 TRBV25-1 DLGAP5 PLK1 KLHL10 SLC35D3 RGS19 TLCD1 HMMR TRAJ20 LOC102724560 ATP8B2 TRBVB IGHV6-1
ADSL CILP2 RAC3 MSX2P1 CDCA4 SLC16A1 UFSP1 NKX1-2 PIM2 ALG3P1 EEF1A1 RP11-571M6.15 FKBPL CDC23 AEN BCL2L12 POLG TRAJ36 UBL4A HDAC3 STIP1 POP7 RP11-60E8.2 BIRC5 EIF3B
MCM3 ULBP3 RP11-390F4.2 TCFL5 RP4-738P11.4 RP11-295P22.4 ABCF2 DPH2 RPS2P24 SPINK2 TRAV35 DHCR7 NCAPD3 RNF34 ERH RP11-132E11.4 NPM1 TRBJ2-7 MTCO3P24 GPRIN1 PUSL1 NSDHL INTS5 OR2G3 BUB1
MCM6 THOC3 PGAM1 GFPT2 ZNF689 MRM3 DDX49 LRRC10B DAXX LLGL1 AATF TK1 RP11-417N10.5 UNG CDCA5 NAGA DIRAS1 MARS1 BATF3 KIF20A RP11-214K3.5 RP11-423H2.1 RP11-463D19.2 PSMB3 RP11-548N1.1

Transcription factor: SNAI3 (snail family transcriptional repressor 3)
